Organism: Mus musculus
Source: Mouse Genome Informatics, Mammalian Phenotype annotations of single-gene genotypes

Genes whose perturbation gives this phenotype (1):
- Gje1 (gap junction protein, epsilon 1): Gje1<Mhdaaey12>/Gje1<+> PMID:18385072

Further genes annotated to more specific terms (12):
Pax6, Acc, Asc2, Asc1, Foxe3, Col4a1, Apo, Pcs1, Col4a2, Cat4, Trpm3, Apoca

Phenotype: polar cataract
a lens opacity, usually disk-shaped, that is limited to an area in the anterior or posterior pole of the lens capsular region
Identifier: MP:0010258
Synonyms: polar cataracts; polar opacity
Parent terms: is a cataract
Child terms with annotated genes: anterior polar cataract (12)
